# oxidoreductase activity, acting on paired donors, with incorporation or reduction of molecular oxygen

Organism: Candida tropicalis MYA-3404
Source: Gene Ontology annotations
Aspect: molecular function
Evidence codes: IEA electronic annotation

Catalysis of an oxidation-reduction (redox) reaction in which hydrogen or electrons are transferred from each of two donors, and molecular oxygen is reduced or incorporated into a donor.

Genes annotated directly: enables, IEA (20):
ALK2, ALK6, ALK8, CTRG_01060, CTRG_01219, CTRG_01987, CTRG_01988, CTRG_02099, CTRG_02725, CTRG_03114, CTRG_03115, CTRG_03760, CTRG_03930, CTRG_05449, DES1, DIT2, ERG11, ERG5, OFD1, SLD1

Further genes annotated to more specific terms (22):
- COQ6 (putative N,N-dimethylaniline monooxygenase)
- CTRG_00011 (uncharacterized protein)
- CTRG_00327 (uncharacterized protein)
- CTRG_00413 (uncharacterized protein)
- CTRG_02098 (uncharacterized protein)
- CTRG_02278 (uncharacterized protein)
- CTRG_02446 (uncharacterized protein)
- CTRG_02659 (uncharacterized protein)
- CTRG_03917 (uncharacterized protein)
- CTRG_04420 (N,N-dimethylaniline monooxygenase)
- CTRG_04819 (uncharacterized protein)
- CTRG_04972 (uncharacterized protein)
- CTRG_05908 (uncharacterized protein)
- CTRG_05994 (uncharacterized protein)
- ERG1 (squalene monooxygenase)
- ERG251 (Erg251p)
- ERG3 (C-5 sterol desaturase)
- FAD2 (Fad2p)
- FAD3 (Fad3p)
- HMX1 (Hmx1p)
- OLE1 (stearoyl-CoA 9-desaturase)
- OLE2 (Ole2p)

Identifier: GO:0016705
Parent terms: is a oxidoreductase activity
Child terms with annotated genes: 2-oxoglutarate-dependent dioxygenase activity (9); oxidoreductase activity, acting on paired donors, with incorporation or reduction of molecular oxygen, NAD(P)H as one donor, and incorporation of two atoms of oxygen into one donor (2); oxidoreductase activity, acting on paired donors, with incorporation or reduction of molecular oxygen, NAD(P)H as one donor, and incorporation of one atom of oxygen (5); oxidoreductase activity, acting on paired donors, with incorporation or reduction of molecular oxygen, reduced flavin or flavoprotein as one donor, and incorporation of one atom of oxygen (10); oxidoreductase activity, acting on paired donors, with incorporation or reduction of molecular oxygen, reduced iron-sulfur protein as one donor, and incorporation of one atom of oxygen (1); oxidoreductase activity, acting on paired donors, with incorporation or reduction of molecular oxygen, another compound as one donor, and incorporation of one atom of oxygen (1); oxidoreductase activity, acting on paired donors, with oxidation of a pair of donors resulting in the reduction of molecular oxygen to two molecules of water (6); omega-3 fatty acid desaturase activity (1)
